# Rcn1

Organism: Mus musculus
Source: miEAA, NPInter mature

microRNAs (17):
mmu-miR-148a-3p mmu-miR-148b-3p mmu-miR-20a-3p mmu-miR-217-5p mmu-miR-218-1-3p mmu-miR-26a-5p mmu-miR-26b-3p mmu-miR-29a-3p mmu-miR-301a-3p mmu-miR-301b-3p mmu-miR-322-3p mmu-miR-382-3p mmu-miR-411-3p mmu-miR-467e-3p mmu-miR-485-3p mmu-miR-674-3p mmu-miR-721
